Organism: Bos taurus
Source: Gene Ontology annotations
Aspect: molecular function
Evidence codes: IEA electronic annotation; ISS sequence or structural similarity

Genes annotated directly (1):
- PRMT6 (protein arginine methyltransferase 6): enables, ISS; IEA

GO term: histone H2AR3 methyltransferase activity
Catalysis of the reaction: S-adenosyl-L-methionine + (histone H2A)-arginine (position 3) = S-adenosyl-L-homocysteine + (histone H2A)-N-methyl-arginine (position 3). This reaction is the addition of a methyl group to the arginine residue at position 3 of histone H2A.
Identifier: GO:0070612
Synonyms: histone H2AR3 arginine methyltransferase activity; histone methylase activity (H2A-R3 specific); histone methyltransferase activity (H2A-R3 specific); histone-arginine N-methyltransferase activity (H2A-R3 specific); histone-H2AR3 methyltransferase activity
Parent terms: is a protein-arginine N-methyltransferase activity; is a histone H2A methyltransferase activity
